GO term: R-loop processing
Species: Canis lupus familiaris
Database: Gene Ontology annotations
Description: A DNA metabolic process that results in the disassembly of R-loops. R-loops are three-stranded nucleic acid structures consisitng of an RNA:DNA heteroduplex and a looped-out non-template strand. Aberrant formation and persistence of R-loops block transcription elongation and cause DNA damage. Mechanisms that resolve R-loops are essential for genome stability.
Identifier: GO:0062176
Synonyms: R-loop disassembly
Parent terms: is a chromatin remodeling
Aspect: biological process
Evidence codes: IEA electronic annotation

Genes annotated directly: involved in, IEA (6):
- DDX23 (DEAD-box helicase 23)
- MRE11 (MRE11 homolog, double strand break repair nuclease)
- RAD54L2 (RAD54 like 2)
- DDX21 (DExD-box helicase 21)
- NFAT5 (nuclear factor of activated T cells 5)
- RAD50 (RAD50 double strand break repair protein)
